Relations of Homo sapiens TEKT3 in MSigDB transcription factor motif sets, through Pathway Commons

TEKT3 has its expression controlled by CDX2.